GO term: catalytic activity, acting on DNA
Species: Arabidopsis thaliana
Database: Gene Ontology annotations
Description: Catalytic activity that acts to modify DNA.
Identifier: GO:0140097
Parent terms: is a catalytic activity, acting on a nucleic acid
Child terms with annotated genes: DNA strand exchange activity (8); DNA ligase activity (5); DNA photolyase activity (6); DNA topoisomerase activity (18); DNA nuclease activity (72); ATP-dependent activity, acting on DNA (115); DNA-methyltransferase activity (10); DNA N-glycosylase activity (22); DNA polymerase activity (28); DNA demethylase activity (10); cohesin loader activity (2); tyrosyl-DNA phosphodiesterase activity (2); cohesin unloader activity (5); DNA/DNA annealing activity (3)
Aspect: molecular function
Evidence codes: IEA electronic annotation

Genes annotated directly: enables, IEA (16):
- AT1G80850 (DNA glycosylase superfamily protein)
- AT3G52050 (5'-3' exonuclease family protein)
- AT3G12710 (DNA glycosylase superfamily protein)
- AT5G57970 (DNA glycosylase superfamily protein)
- AT1G75090 (DNA glycosylase superfamily protein)
- AT3G47830 (DNA glycosylase superfamily protein)
- AT1G75230 (DNA glycosylase superfamily protein)
- AT3G12040 (DNA-3-methyladenine glycosylase (MAG))
- AT5G44680 (DNA glycosylase superfamily protein)
- DML3 (demeter-like protein 3)
- AT1G13635 (DNA glycosylase superfamily protein)
- AT3G07930 (DNA glycosylase superfamily protein)
- AT4G12740 (HhH-GPD base excision DNA repair family protein)
- AT1G19480 (DNA glycosylase superfamily protein)
- AT3G50880 (DNA glycosylase superfamily protein)
- AT1G15970 (DNA glycosylase superfamily protein)

Further genes annotated to more specific terms (239):
ALKBH2, ARP, ASG3, AT1G01880, AT1G05120, AT1G11780, AT1G11800, AT1G12244, AT1G14460, AT1G15940, AT1G18090, AT1G19025, AT1G19340, AT1G19660, AT1G20720, AT1G20750, AT1G24290, AT1G27880, AT1G29630, AT1G30660, AT1G30680, AT1G34380, AT1G48360, AT1G49250, AT1G49980,
AT1G50410, AT1G56310, AT1G58889, AT1G59265, AT1G60460, AT1G65070, AT1G74350, AT1G77600, AT1G79890, AT1G79950, AT1G80810, AT2G01440, AT2G03270, AT2G13720, AT2G13840, AT2G26840, AT2G30350, AT2G32000, AT2G36110, AT2G45700, AT2G47680, AT3G09100, AT3G11770, AT3G12410, AT3G12430,
AT3G12440, AT3G12460, AT3G12470, AT3G14140, AT3G14160, AT3G16600, AT3G20010, AT3G32920, AT3G43910, AT3G46210, AT3G48425, AT3G48900, AT3G49830, AT3G52390, AT3G54460, AT3G62320, AT4G04957, AT4G08990, AT4G13885, AT4G18820, AT4G24790, AT4G26701, AT4G31210, AT4G31880, AT4G32700,
AT4G36050, AT5G01780, AT5G04050, AT5G05130, AT5G06450, AT5G07810, AT5G08110, AT5G26680, AT5G35970, AT5G39770, AT5G43530, AT5G45720, AT5G46580, AT5G47690, AT5G48350, AT5G50340, AT5G51340, AT5G52800, AT5G53960, AT5G54090, AT5G59830, AT5G60370, AT5G63960, AT5G67630, AtCaN2,
ATCHR12, ATLIG4, ATNTH1, ATRX, ATSPO11-1, BBD1, BFN1, BRM, CHR1, CHR11, CHR17, CHR18, CHR23, CHR24, CHR4, CHR5, CHR8, CMT1, CMT2, CMT3, CRY1, CRY2, CRY3, DMC1, DME,
DML1, DML2, DMT2, DPD1, DRM1, DRM2, EDA16, EMB1968, emb2411, EMB2773, EMB2775, ENDO2, ENDO3, ENDO4, ENDO5, ERCC1, ETL1, FANCM, GYRA, GYRB1, GYRB2, HVT1, ICU2, KU70, KU80,
LBA1, LIG1, LIG6, matK, MATR, MCM2, MCM3, MCM4, MCM5, MCM6, MCM8, MCM9, MEE57, MET1, MLH1, MLH3, MMH-1, MRE11, MSH2, MSH3, MSH4, MSH5, MSH6, MSH7, MUS81,
NIH, NTH2, OGG1, PHR1, PHR2, PIE1, PKL, PKR2, PMS1, POLD2, POLD3, POLGAMMA1, POLGAMMA2, POLH, Pol{lambda}, PRL, RAD5, RAD51, RAD51B, RAD51C, RAD51D, RAD54, RCK, RE2, RECA1,
RECA2, RECA3, RECQ4A, RECQ4B, RECQI1, RECQL2, RecQl3, RECQSIM, REV1, REV3, RFC1, RFC2, RFC3, RHL2, RIN1, SNM1, SPO11-2, SRS2, STI, SYD, TDP1, TERT, TIL1, TIL2, TOP1ALPHA,
TOP1BETA, TOP3A, TOP6B, TOPII, UNG, UVH1, UVH3, UVH6, UVR3, WRNEXO, XPB1, XPB2, XRCC2, XRCC3
